# PMC8144624-41598 2021 90212 MOESM7 ESM.xlsx-apla04672 IGA LPS-Gene ID KEGG IRF6

Organism: Homo sapiens
Source: Enrichr library Rummagene transcription factors
Set type: gene sets mined from supplementary tables of open-access papers
Resource: https://rummagene.com/

Genes (21):
MAP3K14 IL10 IL4 TNFRSF13B IL6 CD40LG CD28 CCR9 IL15 ITGA4 CD86 CXCR4 CD40 TNFRSF17 TNFSF13B CXCL12 ICOS IL2 CCR10 ICOSLG AICDA

Study: PMC8144624
